Transcription factor: CASZ1 (castor zinc finger 1)
Species: Homo sapiens
Database: ChEA3 tissue library, heart
Content: genes co-expressed with the factor in samples of this tissue

Co-expressed genes (300):
MYO18A, PRDM16, JPH2, ALPK3, SPEG, DAB2IP, GBA2, RNF207, CORO6, MTSS1, ASB2, TMC6, MICAL3, SLC20A2, PANK4, UNC45B, KCNH2, TRAPPC9, SOBP, RCSD1, KLHL30, B4GALNT3, MYO18B, DPF3, GATA4,
ENTREP1, REPIN1, IQSEC1, CAND2, PPP1R14C, SNTA1, SLC29A2, ATP1B1, PACS2, TMEM201, MAPK8IP3, OBSCN, TMEM94, USP2, HEY2, HSPB7, MEF2D, AFAP1L1, TSPAN9, NFYC, MADD, MYH7B, UBE2O, DCHS1, ADAM11,
POPDC2, ALDH4A1, DENND4B, CLUH, PROB1, HDAC5, MIB2, MTUS2, PLEKHA7, CELSR1, PPP1R13B, LRIG1, EMILIN2, RGS12, PALM2AKAP2, PPIF, PHF2, NECAB3, SCARF1, CASKIN2, THRA, TFEB, LURAP1, AHDC1, TSPAN18,
SRF, PYGB, EEF1A2, SMARCD3, CACNA1C, BAG6, HAND2, RDH13, APBB1, IDH2, ARHGEF17, TLE2, SVIL, TSPOAP1, SMYD1, JUP, NEURL2, MGAT5, RAI1, MTSS2, ESRRB, TMOD1, ITGB1BP2, MITF, CABIN1,
ZXDC, PRDM11, ZNF853, PCIF1, RBM24, ZSCAN18, HRH2, MYL3, SIPA1L2, HK1, GPI, LDB3, SCMH1, IRF2BPL, ERBB2, HIF3A, NOTCH1, STBD1, KLHDC8B, ADCY5, TARS2, EXTL3, PRDX2, MYBPC3, TRMU,
SATB1, ST6GAL1, ABTB2, HSPB2-C11orf52, BCAM, KMT2B, RADIL, ST3GAL3, CAMK2A, IBA57, ATP11A, RRAD, NCAM1, LRRC10, GYS1, FBRSL1, CRY2, BCKDHA, RHOT2, RASSF5, HDAC6, KLHDC3, MYO15B, SH2B1, PDZRN3,
NFATC2, CRIP2, ARHGEF9, RASIP1, ARHGEF10L, MAST2, UCKL1, CORIN, ABR, GRAMD4, ASPSCR1, MTHFR, HCN4, SEMA6C, FITM1, ESRRG, NES, MED24, APCDD1, KRABD3, PPP2R3B, GALT, FBH1, RNF31, SREBF2,
TNK2, FGF18, IGHMBP2, MMP15, PRPF40B, NOD1, DENND5A, S1PR1, PI4KA, MYOM1, ZNF276, DNAAF9, GATA6, ACTR1B, GPBAR1, PPP5C, SUGP2, TACC2, COQ4, UNK, ATG16L2, SMG5, EPN2, FOXJ2, BCL11A,
SRPK3, RREB1, B3GNT8, OBSL1, MTARC2, OLFML2A, MPP2, MAN2C1, SPG7, TBC1D4, YY1AP1, PPFIA4, ZCCHC24, WNT11, CCDC8, MAMDC4, PRSS45P, MEGF8, LRCH4, MED9, JMJD7-PLA2G4B, CAP2, IL11RA, GTF2IRD1, TSPAN11,
APOBEC2, ARPIN, GABBR1, SH2D3C, ROGDI, PRRC2A, TYK2, ACAP3, PHKA2, NLRC3, FHIT, MARK2, PLAAT1, ZNF467, TRIM55, PNMT, MVB12B, UNC5CL, ACTC1, INPPL1, ALKBH5, RTL6, CYFIP2, SDHA, MDH2,
MIGA2, ZNF768, DUSP22, JMJD7, IGSF9B, ARRDC1, ACO2, PGM5, MASP1, PRKACA, DCLK2, DHX30, SPATA25, CYTH1, FNTB, MROH7-TTC4, PPP1R3B, PALD1, LTBP1, DLL4, CRAT, RNF144A, SCN5A, ASAP3, IRX4,
MIEF2, COL23A1, PFKP, ARHGAP31, KIF13A, CBFA2T2, PAN2, FAM81A, SELENOW, ENO3, TCEA3, AKAP8L, SCN3B, SPSB4, COQ8B, TSHZ1, SMTNL2, SH3BGR, ILDR2, ZNF219, CS, DELE1, AC255361.1, PLXNA4, DNM2
